Relations of Homo sapiens ZFP37 in curated interaction databases, through Pathway Commons

ZFP37 interacts with CANX (IntAct/BioGRID) [PMID 30021884]; HNF4A (BIND) [PMID 14988562]; MYC (BIND) [PMID 12808131]; PRKAA1 (BioGRID) [PMID 31900314]; RNF4 (BioGRID) [PMID 29180619]; TAF1 (BIND) [PMID 12808131]; WDR46 (BioGRID) [PMID 28514442, 33961781].